KIAA1467
Homo sapiens, Enrichr library BioPlex 2017

Set type: proteins that physically interact with the named protein or belong to its complex
Resource: http://bioplex.hms.harvard.edu/

Genes (39):
- TRIM13 (tripartite motif containing 13)
- ORC5 (origin recognition complex subunit 5)
- TMEM245 (transmembrane protein 245)
- UBE3C (ubiquitin protein ligase E3C)
- ABCD4 (ATP binding cassette subfamily D member 4)
- SPAG5 (sperm associated antigen 5)
- CKAP5 (cytoskeleton associated protein 5)
- PEX16 (peroxisomal biogenesis factor 16)
- HBB (hemoglobin subunit beta)
- STX12 (syntaxin 12)
- CCNB2 (cyclin B2)
- DHRS7 (dehydrogenase/reductase 7)
- B4GALT1 (beta-1,4-galactosyltransferase 1)
- SPDL1 (spindle apparatus coiled-coil protein 1)
- SLC47A1 (solute carrier family 47 member 1)
- FRMD5 (FERM domain containing 5)
- FRMD3 (FERM domain containing 3)
- RRP1 (ribosomal RNA processing 1)
- SCGB1D1 (secretoglobin family 1D member 1)
- HIP1R (huntingtin interacting protein 1 related)
- LAPTM4A (lysosomal protein transmembrane 4 alpha)
- PTPN1 (protein tyrosine phosphatase non-receptor type 1)
- PDS5B (PDS5 cohesin associated factor B)
- ADPGK (ADP dependent glucokinase)
- SLC25A51 (solute carrier family 25 member 51)
- TNPO2 (transportin 2)
- ARV1 (ARV1 fatty acid homeostasis modulator)
- TMEM214 (transmembrane protein 214)
- B4GALT5 (beta-1,4-galactosyltransferase 5)
- NRSN2 (neurensin 2)
- XKRX (XK related X-linked)
- TMX4 (thioredoxin related transmembrane protein 4)
- DEPDC1 (DEP domain containing 1)
- SEC22B (SEC22 homolog B, vesicle trafficking protein)
- FASTKD4 (FASTK mitochondrial RNA regulator 4)
- LEMD3 (LEM domain containing 3)
- HERC5 (HECT and RLD domain containing E3 ubiquitin protein ligase 5)
- TNFSF9 (TNF superfamily member 9)
- PEX11B (peroxisomal biogenesis factor 11 beta)
